TG(16:0/20:3(5Z,8Z,11Z)/20:2n6)
Homo sapiens, Harmonizome dataset HMDB Metabolites of Enzymes

Link: http://www.hmdb.ca/metabolites/HMDB44180
Set type: metabolite
Association: protein-metabolite associations by manual literature curation
Measurement: association by literature curation

Genes (34):
- PNLIP (pancreatic lipase)
- PNPLA4 (patatin like domain 4, phospholipase and triacylglycerol lipase)
- DGAT2 (diacylglycerol O-acyltransferase 2)
- MTTP (microsomal triglyceride transfer protein)
- DGAT1 (diacylglycerol O-acyltransferase 1)
- CEL (carboxyl ester lipase)
- LIPF (lipase F, gastric type)
- APOA1 (apolipoprotein A1)
- LPL (lipoprotein lipase)
- CPT1A (carnitine palmitoyltransferase 1A)
- PNPLA3 (patatin like domain 3, 1-acylglycerol-3-phosphate O-acyltransferase)
- PNLIPRP1 (pancreatic lipase related protein 1)
- APOC3 (apolipoprotein C3)
- LIPC (lipase C, hepatic type)
- MOGAT3 (monoacylglycerol O-acyltransferase 3)
- P4HB (prolyl 4-hydroxylase subunit beta)
- CD36 (CD36 molecule (CD36 blood group))
- SLC27A1 (solute carrier family 27 member 1)
- APOB (apolipoprotein B)
- APOA4 (apolipoprotein A4)
- LIPG (lipase G, endothelial type)
- LIPE (lipase E, hormone sensitive type)
- CES1 (carboxylesterase 1)
- PLB1 (phospholipase B1)
- CPT2 (carnitine palmitoyltransferase 2)
- MOGAT1 (monoacylglycerol O-acyltransferase 1)
- MGLL (monoglyceride lipase)
- PNLIPRP2 (pancreatic lipase related protein 2 (gene/pseudogene))
- APOE (apolipoprotein E)
- LIPA (lipase A, lysosomal acid type)
- CPT1B (carnitine palmitoyltransferase 1B)
- MOGAT2 (monoacylglycerol O-acyltransferase 2)
- CETP (cholesteryl ester transfer protein)
- APOA5 (apolipoprotein A5)
